Transcription factor: ZNF510 (zinc finger protein 510)
Species: Homo sapiens
Database: ChEA3 tissue library, upper GI
Content: genes co-expressed with the factor in samples of this tissue

Co-expressed genes (300):
MUCL1, NRBF2P4, RBM17P3, TRAV39, SLC6A2, CYP51A1P3, RP11-378G13.2, PMPCB, GSTA5, NOP56P1, AC139103.1, RP11-603B24.1, RP11-65B23.3, ZSWIM5P1, HSPD1P8, RP11-517P14.7, RPL12P23, KRT18P5, ZBTB46, TEX13C, CNTNAP1, RNLS, HEATR6, ZBTB38, MAP2K4P1,
RPL12P16, GS1-124K5.2, ZNF878, OR6M2P, ANAPC1P1, CLVS1, IFIT5, TNFSF18, FMNL2, FRG1GP, SEMA3A, OXLD1, METTL1, BRI3BPP1, WNT9A, MYADML, KCNE5, BORCS8-MEF2B, RPL34P1, POT1, ZC3HAV1L, OR10A5, CYCSP52, CTB-47B11.1, RPL30P5,
SSC4D, BMPR1A, PRSS36, TAF7L, ENTPD2, RBM46, ACRV1, RP1-164F3.8, LRGUK, VPS26BP1, TBL1XR1, SSX7, ABHD4, CLEC2D, FITM2, RP11-162A12.3, ADGRF5P1, AC254788.1, HMGB1P9, RP11-193E15.4, NT5M, MAML2, MAPK1, NDUFAF6, NEDD1,
RP11-3B12.4, ZSCAN4, SP5, CORIN, C1QTNF4, PM20D1, CSMD1, ARGFXP1, APOC1P1, DHX35, PAXX, VKORC1, USO1, RPS20P22, PRELID1P1, TRIM68, POLR2B, RPL39P28, DUT, CICP22, NSFP1, RP11-730A19.5, TAF13, UBE2V1P1, BMX,
NDUFB5P1, RFX4, SRPX2, TET2, SPDYE10, PWP1, RPS7P14, MOB1B, DORIP1, PCDHA11, HSPB2-C11orf52, CDH24, NCKAP1, GSTZ1, COLEC11, ZNF792, PRPS2, AARS2, PRRC1, ZNF329, MTCO1P24, SLC25A27, ELOVL3, HSPE1P27, IQSEC1,
SARDH, ATP8A2P1, BCL11B, RP11-478C6.6, SAP30BP, TRIP12, AP000350.6, MTAP, CDH12P4, RPL12P6, E2F1, HAS2, KBTBD11-OT1, PERM1, MROH2A, SP1, SLC35A5, CTC-448F2.6, SEPHS2, BBS7, PIH1D2, AC015688.3, OR13I1P, LL0XNC01-116E7.1, CH17-260O16.1,
CNNM1, SSH2, DTX4, RP4-785G19.2, XXBAC-B444P24.10, ZGRF1, CHAMP1, RUNX1, ABHD15, PIGN, AC005776.1, RP11-214K3.25, LRRC73, USP9YP4, RNF220, ELMO1, SFRP2, DCAF1, RPS16P8, KIAA1755, XRCC5, WDTC1, MATN2, TSPAN5, SLC26A7,
LYRM9, SMPD4P1, LHCGR, NPTN, THBS2, TOPBP1, GRID1, NBPF25P, FNDC9, NACAP8, BP-21201H5.1, SVEP1, CDH12P1, CDH12P3, RP11-974F13, USP47, RNF217, TGFBR3, POLK, FGF7, AGGF1P2, OGFR, ESYT1, TXLNG, MTMR2,
RPL21P4, TNNT2, RELL2, DPT, FBXW11, ZNF814, HCN2, SCN7A, CBX3P2, MGARP, RP11-974F13.1, ATP5MGL, AC104634.3, COPRS, ZNF451, RFX5, FANCA, FERMT2, RPL23AP57, RUNX1T1, RP13-228J13.5, ZC4H2, PIPSL, BCL2L2, MTCYBP28,
VCAN, PRIMA1, TOMM20, CDA, ARHGEF2, ZNF663P, RP11-426L16.10, FZD7, GALK1, AC019097.7, DRC7, SIRAL1, MEIS2, WDR75, TMEM43, TMBIM6, RP11-347J14.4, ADAM11, ZNF736, COL3A1, PDS5A, ATAD1, RP11-552E4.3, SLC6A9, KRT18P27,
RP11-421N8.1, PTPN9, CTC-287O8.1, AC083875.2, SLC29A1, AC009303.3, GPI, SKIC3, AC026369.1, HMGB1P26, ZNF606, SACS, RP5-1021I20.4, NR0B1, ZIC1, RP11-444J21.2, PPIAP29, DNAH14, PDGFRA, AC073464.4, CLCN4, COX6CP3, NRDC, KRT18P10, AP3M1,
DUSP7, RPL5P28, CHIC1, KLHL3, FBN2, MOB3C, C6orf136, ZNF252P, MYH10, LRP5, EPRS1, PPP1CB, TNFRSF13B, SEC23A, TSPOAP1, DONSON, MTR, KDM3B, GTF2IRD1, ZNF485, MYCBP2, USP31, PPRC1, CYP2J2, NBPF2P
